Gene list: Neurogenic Muscular Atrophy_Muscle - Striated (Skeletal) (MMHCC)_GSE2566
Species: Homo sapiens
Database: Harmonizome dataset GEO Signatures of Differentially Expressed Genes for Diseases
Study: GSE2566
Link: http://www.ncbi.nlm.nih.gov/geo/query/acc.cgi?acc=GSE2566
Set type: disease perturbation
Association: gene-disease associations by differential expression of gene following disease perturbation
Measurement: gene expression by microarray

Increased expression (300):
RASGRP4, NCK2, CLPTM1L, PLBD2, DUSP19, METTL3, APEH, ATP6V1E1, SEMA4A, CHAF1A, HTRA1, FKBP14, LRRC59, RTN1, RPL37, HDLBP, TNPO3, RCAN2, DNM1, PRKAB1, TFEB, MRPL28, FTH1, CLPP, PDCD2L,
AHNAK, UBQLN1, TOR1B, GPSM3, RPUSD1, DUSP3, ING1, BIRC7, HSPE1, RPLP0, CDC42EP4, EPB41, PDAP1, SLPI, NDUFB6, LRPPRC, UROD, OLFML2B, PTGR3, SECISBP2, HMG20A, ACP6, HEATR5A, HOPX, PARP1,
TDRD7, GEMIN8, TPMT, SLC35B1, ANKRD46, RNF166, MRPL40, MYL9, CSK, LRP11, RPAP3, PCOLCE, COPE, FKBP15, MAP2K1, MRPL37, ANKRD23, NDUFC1, FAM171A1, DCTN5, RPS12, PIP4K2A, VRK3, PATJ, LGMN,
NDUFB2, NT5DC2, NDUFB11, GCLM, ZFTRAF1, NDUFA1, SLC30A6, UNC119B, HS1BP3, STK40, TESC, PRMT3, KMT5C, AGPAT5, SIDT2, POLDIP3, MRPL43, INTS10, CWC27, TIMP1, GET3, AARS1, JSRP1, IFRD2, NOTCH4,
SESTD1, CISD1, TRIM54, ELAVL1, RPL27, SOD1, CRYBB1, GNA12, CLTB, CNPPD1, LEPROT, MRPL51, NDUFB4, NDUFS8, PPP1R16A, SLC13A1, BCR, PTDSS2, ATXN7L3B, LPGAT1, SUGT1, TARBP2, TMCC2, NPRL2, HPGDS,
CORO1B, RPL28, DDX5, CACNG4, MLLT1, SLC25A11, PSMC4, KANSL2, SRD5A3, ANAPC11, FBL, PHC1, CSNK2A2, TMEM11, JOSD2, RPS28, GNPAT, RPL18, HIVEP2, IGF1, GORASP2, FADS1, KAT14, PEX11B, TYSND1,
H4C4, NUDT19, EIF2B1, TPCN2, HSPH1, MEP1B, CARS2, BCL2L12, STK38, COA3, SPP1, HEXA, ACD, CD300A, LMBR1L, ELOF1, TSC2, SLC50A1, HS6ST1, ALG2, MRPL21, H2AZ1, POLDIP2, GKN1, GNB1,
CUTA, PROCR, IGSF8, DBNDD2, PYGL, PPP3CB, SDE2, MAP7D1, KLF10, ADAM22, PSAP, CTNNBL1, ACTR5, SMYD5, CD3D, SEC61A1, POFUT2, PIGS, DNAJC10, PHPT1, DPF2, GGA3, ATXN2L, MRPL13, ACOT12,
SKAP2, NKIRAS2, PLD4, SMAD5, RAB3GAP2, EHBP1, IBA57, RBM24, TUBGCP4, ARIH2, RNF216, MTCH1, VEGFD, RABGGTA, PITPNA, ALDH5A1, CBFB, COX7A2, RBM4B, RANBP3, PARP10, IRAK1, AASS, CIAPIN1, CDC42SE1,
STRAP, RANGAP1, LANCL1, ARHGEF40, QKI, TBC1D22B, HMOX1, NAA60, MOB1A, NINJ1, SLC5A6, CDH22, ALDH16A1, RASL10A, TMEM9B, DNAJB2, ARPC3, WDR7, RXYLT1, TTC17, SLC25A12, KBTBD4, ATG4B, DIS3L2, NDUFA3,
USPL1, ATP2B2, SLC6A8, HMGCL, SLC6A4, SLC27A4, ZMAT5, ORMDL2, GABRR1, MS4A8, SRPRA, GLTP, SIRT2, GALM, CTSB, RPL27A, RBKS, NME4, NR1H3, TIMM8B, NMT1, CDIPT, ARNT2, VAC14, FRMD6,
DKK2, GAS6, TOMM7, TCEANC2, FUT8, SCN2B, PI4KA, MRPL54, RHBDD2, GOLGA2, CA14, SAE1, TMEM150A, BIN1, NVL, DHRS4, MYG1, SMARCD2, YIPF3, SPSB2, COG4, G3BP1, MSRB1, AIMP2, MED24

Decreased expression (300):
NR1I2 GZF1 METAP2 FHIT ZNF280D NEDD9 SNCA MCM3AP NUP205 PLEKHG5 NIBAN2 APP CYSLTR1 CNBP YME1L1 SERPINF1 CETN3 LCMT1 RPS25 IVNS1ABP DAAM1 MYO6 ADCY2 ABRACL INPP1
KCNJ6 ETS2 TRAPPC4 FOXA2 LLPH COL8A2 ZNF385B LZTFL1 NEK1 SMG8 OLFML3 XPO5 HSPB2 XRN2 RPL23 KGD4 WDR73 RUNX3 MED13L U2SURP TNMD IL11RA MEOX2 CCT2 PPIG
HEPH HNRNPK CCNY CD276 PDIA3 PPIA LIMD2 GPBP1 LRRFIP1 ABCD2 MCTS1 CASP3 NAA20 TGFB2 TMOD3 NRAP CAPRIN1 PSMA2 DOK7 ATP2B1 ARFGEF1 H2AX GIT2 HTRA3 CDK9
TCF20 RPRD1B ZMYM4 MINPP1 FBXL3 PON2 GIT1 CFD C1QTNF5 SLC44A2 NDUFA11 CCKBR CXCR5 H1-0 UIMC1 IFT43 SF3B2 COPA TPM3 ADSL RPS20 YTHDF2 ADRB3 CDC42SE2 CHSY1
UHMK1 TYW5 THRSP PPP6C SPDYA TCEAL9 MAT2A TUSC3 RBM39 DRAM2 FAM216A TEAD3 COL10A1 CCDC28A CDC5L SIPA1L1 PDCL CAPN3 OLAH OLFM1 LARS1 LPAR3 ZBTB7A PSME4 BCL2L13
NEXN MIF4GD TSPAN6 GUCY2C PPFIBP1 AFTPH MARF1 TIMM21 MATR3 MPRIP RAB14 AOX1 GABRA3 HABP4 PCIF1 IPO9 FAM168A RAB5A SDHD ZBTB2 SORBS2 CREB1 MRPS25 SRSF1 LRRC39
SERPINB9 TAS1R3 PGRMC1 RHOQ ADCYAP1 VLDLR DCXR AIMP1 KIFAP3 TAOK2 YIPF1 SAT2 CLCN3 YWHAQ ACVRL1 HSD17B10 CDK7 ELOC PRKAG1 COPB2 RAP1A ITGB1 GFRA4 CAPN10 ADD3
CXCR4 DHRS1 SPSB3 TIMP3 HNRNPH3 TRIM33 ACBD3 PMP22 IL6ST TFG DGKB CEPT1 TECPR1 ZFP36L2 SFXN4 ALG14 EMC2 CHD6 ESAM PTGER1 UBR2 MUSTN1 MYOM1 PCNX4 DCAF6
MBOAT7 CPXM1 USP5 GRAMD2B RAP1B GLRX5 SNX17 TXNRD3 RPA1 ZMPSTE24 RPS19 ADPGK TXNL1 RAB11FIP4 PLEC STXBP5 RRAS SGCG SUB1 HSPA13 GRM1 FOSL1 THY1 SMC1A EIF2AK4
YTHDF3 CHMP1B AMIGO1 GFM1 PPFIBP2 STAG2 ZMYM1 CAPNS1 HMOX2 RPS15A EIF4ENIF1 NPM1 STX12 DMTF1 SFMBT1 CCT7 RBM5 RPS7 CCNI CDK5 CRNKL1 USP11 ASH2L RAB3A ENTREP1
LATS2 PHTF2 SPR LUC7L2 GALR3 SGPP1 RAI1 ACSL3 SLC22A3 SSU72 UBE4A EVL HSD3B1 ANO10 HIP1 EIF4B PLD2 MMP10 THBS4 DVL1 UBE2G2 PTBP1 GSTM3 GDI2 FEM1C
ETS1 YWHAZ EMP1 BRIX1 SLC6A5 ST3GAL5 RSRC1 AEBP1 LUZP1 DNAJC5 HEATR6 IL2RG KANK2 TSC22D3 SLC1A3 TFIP11 GDF10 EIF2AK2 FAM43A HAUS8 LAPTM4A RPS6 NAP1L1 CP SDF2
